response to misfolded protein
Homo sapiens, Harmonizome dataset GO Biological Process Annotations 2015

Any process that results in a change in state or activity of a cell or an organism (in terms of movement, secretion, enzyme production, gene expression, etc.) as a result of a misfolded protein stimulus. (Gene Ontology, GO_0051788)

Link: http://amigo.geneontology.org/amigo/term/GO:0051788
Set type: biological process

Genes (7):
F12, ATXN3L, ATXN3, HDAC6, UBE2W, STUB1, CLU
